positive regulation of cell motility (GO:2000147)
Caenorhabditis elegans, WormEnrichr library GO Biological Process AutoRIF Predicted zscore

Set type: genes predicted for the term from their co-expression with genes already linked to it

Genes (200):
K09F5.6, eef-1A.2, egl-19, hlb-1, sorb-1, ZC190.4, egl-13, kin-1, soc-2, camt-1, pde-4, nhl-1, C11E4.6, C26D10.6, exc-7, cpna-1, Y65B4BL.1, F10G8.8, ncs-2, Y43F4A.1, B0198.3, egl-15, nhr-45, cpna-5, rrc-1,
frm-3, ace-2, nep-2, ncx-2, eps-8, hif-1, jac-1, zag-1, pitp-1, syg-1, F21C10.7, bar-1, dnbp-1, eff-1, dre-1, unc-52, bam-2, F14B8.5, unc-83, itx-1, H11E01.3, W05B5.1, mxt-1, cdh-1, slo-2,
W03G11.4, kcc-2, egl-30, lin-17, tns-1, unc-18, ptp-3, gsa-1, tsp-14, tub-2, atgp-1, dyc-1, F32B5.7, unc-13, myrf-1, F28E10.1, gly-6, hlh-30, mpz-1, T23F2.2, fdgt-1, unc-9, hda-4, inx-5, acy-3,
F13D11.4, lev-10, F44E2.4, zfh-2, mrp-1, apa-2, unc-14, F13D2.1, shn-1, T28D6.4, nep-21, lron-3, unc-68, C34C12.6, unc-53, peb-1, uig-1, frm-5.1, jph-1, nlg-1, tpa-1, plc-1, C05D10.4, fozi-1, F43B10.1,
nhr-41, fut-8, dep-1, hum-4, klp-4, tag-278, unc-49, wdr-62, tmc-1, inx-1, par-1, hum-6, zoo-1, let-805, blmp-1, tmem-24, rpy-1, F23H12.5, C34F6.10, unc-79, K05F1.6, lgc-39, rhgf-1, abts-3, cor-1,
zyx-1, lin-42, alp-1, K09A9.6, exc-5, T13H5.1, inx-13, dys-1, pry-1, unc-73, tmc-2, maph-1.1, H10E21.5, ptc-3, egl-44, meic-1, egl-8, ptp-1, unc-44, tax-6, unc-64, plx-2, dapk-1, unc-104, spv-1,
lipl-6, mig-39, slo-1, dlk-1, lin-14, unc-43, fln-2, gldi-9, rig-3, acn-1, R03H10.2, kin-29, Y64G10A.7, pan-1, nrx-1, sup-37, unc-103, F45D3.2, gfrl-1, gon-1, lin-2, lim-9, pat-2, vab-19, pat-12,
unc-36, rig-6, unc-2, clc-8, unc-10, unc-82, oac-46, C01B10.11, W05F2.4, mlk-1, sma-9, deb-1, F07A11.4, ifp-1, ceh-18, pde-6, asd-2, C14H10.3, prmn-1, klp-3, grh-1, gei-1, aex-3, kin-2, lec-3
